# GO0008285 negative regulation of cell proliferation

Organism: Homo sapiens
Source: miEAA, miRWalk GO mature

microRNAs (271):
hsa-let-7a-5p, hsa-let-7b, hsa-let-7b-5p, hsa-let-7c-5p, hsa-let-7d-5p, hsa-let-7e-5p, hsa-let-7f-5p, hsa-let-7g-5p, hsa-miR-1-3p, hsa-miR-100-5p, hsa-miR-101-3p, hsa-miR-103a-3p, hsa-mir-106a, hsa-miR-106a-5p, hsa-mir-106b, hsa-miR-106b-3p, hsa-miR-106b-5p, hsa-miR-107, hsa-miR-10a-5p, hsa-miR-10b-5p, hsa-miR-1180-3p, hsa-miR-122-5p, hsa-miR-1224-5p, hsa-miR-1226-3p, hsa-miR-1229-3p,
hsa-miR-124-3p, hsa-miR-125a-3p, hsa-miR-125a-5p, hsa-miR-125b-5p, hsa-miR-1260b, hsa-miR-127-3p, hsa-miR-1276, hsa-miR-128-3p, hsa-miR-1285-3p, hsa-miR-129-2-3p, hsa-miR-129-5p, hsa-miR-1296-5p, hsa-miR-1301-3p, hsa-miR-1303, hsa-miR-130a-3p, hsa-miR-130b-3p, hsa-miR-130b-5p, hsa-miR-132-3p, hsa-miR-133b, hsa-miR-135a-5p, hsa-miR-135b-5p, hsa-miR-137-3p, hsa-miR-138-5p, hsa-miR-140-5p, hsa-miR-141-3p,
hsa-miR-142-3p, hsa-miR-143-3p, hsa-miR-144-3p, hsa-miR-145-5p, hsa-miR-146a-5p, hsa-miR-146b-5p, hsa-miR-147a, hsa-miR-148a-3p, hsa-miR-148b-3p, hsa-miR-149-5p, hsa-miR-150-5p, hsa-miR-151a-5p, hsa-miR-153-3p, hsa-miR-155-5p, hsa-miR-15a-5p, hsa-miR-15b-5p, hsa-miR-16-2-3p, hsa-miR-16-5p, hsa-miR-17-3p, hsa-miR-17-5p, hsa-miR-181a-5p, hsa-miR-181b-5p, hsa-miR-181c-5p, hsa-miR-181d-5p, hsa-miR-182-5p,
hsa-miR-183-5p, hsa-miR-184, hsa-miR-185-5p, hsa-miR-186-5p, hsa-miR-18a-3p, hsa-miR-18a-5p, hsa-miR-1908-5p, hsa-miR-190a-5p, hsa-miR-191-5p, hsa-miR-1914-5p, hsa-miR-192-5p, hsa-miR-193a-5p, hsa-miR-193b-3p, hsa-miR-195-5p, hsa-miR-196a-5p, hsa-miR-197-3p, hsa-miR-199a-3p, hsa-miR-199a-5p, hsa-miR-19a-3p, hsa-miR-19b-1-5p, hsa-miR-19b-3p, hsa-miR-200a-3p, hsa-miR-200b-3p, hsa-miR-200c-3p, hsa-miR-203a-3p,
hsa-miR-204-5p, hsa-miR-205-5p, hsa-miR-206, hsa-miR-208a-3p, hsa-miR-208b-3p, hsa-miR-20a-5p, hsa-miR-20b-5p, hsa-miR-21-5p, hsa-miR-210-3p, hsa-miR-211-5p, hsa-miR-212-3p, hsa-miR-214-3p, hsa-miR-215-5p, hsa-miR-216a-5p, hsa-miR-217-5p, hsa-miR-218-5p, hsa-miR-22-3p, hsa-miR-221-3p, hsa-miR-222-3p, hsa-miR-223-3p, hsa-miR-224-5p, hsa-miR-23a-3p, hsa-miR-23b-3p, hsa-miR-24-2-5p, hsa-miR-24-3p,
hsa-miR-25-3p, hsa-miR-26a-5p, hsa-miR-26b-5p, hsa-miR-27a-3p, hsa-miR-27b-3p, hsa-miR-28-5p, hsa-miR-296-3p, hsa-miR-296-5p, hsa-miR-298, hsa-miR-299-5p, hsa-miR-29a-3p, hsa-miR-29b-3p, hsa-miR-29c-3p, hsa-miR-301a-3p, hsa-miR-302a-3p, hsa-miR-302d-3p, hsa-miR-30a-3p, hsa-miR-30a-5p, hsa-miR-30b-5p, hsa-miR-30c-5p, hsa-miR-30d-5p, hsa-miR-30e-3p, hsa-mir-31, hsa-miR-31-3p, hsa-miR-31-5p,
hsa-miR-32-5p, hsa-miR-320a-3p, hsa-miR-320b, hsa-miR-320c, hsa-miR-324-3p, hsa-miR-324-5p, hsa-miR-326, hsa-miR-328-3p, hsa-miR-330-3p, hsa-miR-330-5p, hsa-miR-331-3p, hsa-miR-335-5p, hsa-miR-339-5p, hsa-miR-33a-5p, hsa-miR-340-5p, hsa-miR-342-3p, hsa-miR-345-5p, hsa-miR-346, hsa-miR-34a-5p, hsa-miR-34b-3p, hsa-miR-34b-5p, hsa-miR-34c-5p, hsa-miR-361-3p, hsa-miR-361-5p, hsa-miR-3615,
hsa-miR-363-3p, hsa-miR-365a-3p, hsa-miR-372-3p, hsa-miR-373-3p, hsa-miR-374b-5p, hsa-miR-375-3p, hsa-miR-376a-3p, hsa-miR-376a-5p, hsa-miR-376b-3p, hsa-miR-376c-3p, hsa-miR-377-3p, hsa-miR-378a-3p, hsa-miR-378a-5p, hsa-miR-380-5p, hsa-miR-383-5p, hsa-miR-3934-5p, hsa-miR-412-3p, hsa-miR-421, hsa-miR-423-3p, hsa-miR-423-5p, hsa-miR-424-5p, hsa-miR-425-3p, hsa-miR-425-5p, hsa-miR-429, hsa-miR-4326,
hsa-miR-449a, hsa-miR-449b-5p, hsa-miR-454-3p, hsa-miR-455-3p, hsa-miR-483-3p, hsa-miR-484, hsa-miR-485-5p, hsa-miR-494-3p, hsa-miR-497-5p, hsa-miR-499a-5p, hsa-miR-501-5p, hsa-miR-503-5p, hsa-miR-504-5p, hsa-miR-505-3p, hsa-miR-505-5p, hsa-miR-515-3p, hsa-miR-519a-3p, hsa-miR-519b-3p, hsa-miR-519c-3p, hsa-miR-519d-3p, hsa-miR-519e-3p, hsa-miR-520a-3p, hsa-miR-520b-3p, hsa-miR-520h, hsa-miR-532-3p,
hsa-miR-550a-3p, hsa-miR-572, hsa-miR-590-3p, hsa-miR-598-3p, hsa-miR-605-5p, hsa-miR-608, hsa-miR-612, hsa-miR-615-3p, hsa-miR-622, hsa-miR-625-5p, hsa-miR-629-5p, hsa-miR-633, hsa-miR-639, hsa-miR-641, hsa-miR-650, hsa-miR-652-3p, hsa-miR-654-3p, hsa-miR-657, hsa-miR-662, hsa-miR-671-3p, hsa-miR-671-5p, hsa-miR-7-5p, hsa-miR-708-5p, hsa-miR-744-5p, hsa-miR-760,
hsa-miR-765, hsa-miR-766-3p, hsa-miR-769-3p, hsa-miR-769-5p, hsa-miR-877-3p, hsa-miR-877-5p, hsa-miR-9-3p, hsa-miR-9-5p, hsa-miR-92a-1-5p, hsa-miR-92a-3p, hsa-miR-92b-3p, hsa-miR-93-3p, hsa-miR-93-5p, hsa-miR-935, hsa-miR-940, hsa-miR-941, hsa-miR-942-5p, hsa-miR-96-5p, hsa-miR-98-5p, hsa-miR-99a-5p, hsa-miR-99b-5p
